# GOBP_CELLULAR_RESPONSE_TO_KETONE

Organism: Mus musculus
Source: MSigDB 2026.2.Mm, GO biological process

cellular response to ketone

Members (143):
Smyd3, Mir155, Ugt3a1, Gnai1, Efna5, Ugt3a2, Mmp14, Ccl2, Rnf4, Serpinf1, Ccl19, Mstn, Slc5a5, Vps54, Akt1, Fbp1, Rap1a, Scnn1b, Akr1c18, Sgk1, Bmp4, Mup1, Jak2, Cyba, Sirt1,
Ccl21b, Tnfsf4, Larp1, Hnf1a, Mir466b-8, Ddit4, Mir466, Creb1, Btg2, Acaca, Rap1b, Cdc5lrt8, Cdc5l, P2ry6, Foxo1, Epha5, Gnas, Crh, Trerf1, Glo1, Npas4, Ahr, Fdx2, Acod1, Ar,
Agtr1b, Pld2, Mir342, Adcy8, Trim63, Hdac8, Lrrk2, Cdk4, Adcy3, Ptger3, Prkaa2, Inhbb, Ankrd13c, Slc39a9, Grip1, Pck2, Agtr1a, Nr3c1, Fdx1, Nr3c2, Postn, Prkce, Adcy1, Cflar, Klf9,
Cdc5lrt9, Agtr2, Hnrnpu, Adcy6, Prkd1, Elk1, Adcy5, Gdnf, Errfi1, Rpl32, Ifnb1, Adcy2, Sfrp1, Eif4e, Ucp1, Ccl21a, Spp1, Ptger2, Mup11, Mir466p, Ptgdr, Mir466b-3, P2ry4, Gas6, Mir466c-1,
Ptgfr, Rps6kb1, Mir466b-2, Map4k1, Tgfb1, Fbxo32, Src, Prkaa1, Sox10, Hcn2, Scnn1g, Ncf1, Haghl, Adam15, Arpc2, Ccr7, Pnkd, Ass1, Sphk2, Mir466e, Star, Atp5f1a, Aqp1, Fos, Mir21a,
Golph3, Park7, Tbx2, Scnn1a, Casp9, Hagh, Rplp0, Usp8, Eif4ebp1, Mir466b-1, Ptger4, Gatd1, Pck1, Akap8, Mettl21c, Cftr, Cpe, Foxo3

Exact source: GO:1901655
